Organism: Rattus norvegicus
Source: Rat Genome Database disease ontology annotations
Evidence codes: ISO sequence orthology

Genes annotated directly (1):
- Meis2 (Meis homeobox 2): ISO from CTD; ISO from OMIM; ISO from ClinVar PMID:17576681

Disease: cleft palate, cardiac defects, and intellectual disability
A syndrome characterized by a combination of congenital heart defects, variable cleft lip/palate, short stature, microcephaly, and digital anomalies that has material basis in heterozygous mutation in the MEIS2 gene on chromosome 15q14.
Identifier: DOID:0111697
Synonyms: Cardiac Malformation, Cleft Lip-Palate, Microcephaly and Digital Anomalies; cleft palate, cardiac defects, and impaired intellectual development; cleft palate, cardiac defects, and mental retardation; CPCMR
Parent terms: is a autosomal dominant disease; is a microcephaly; is a congenital heart disease; is a cleft palate; is a cleft lip
